# RFX3 (regulatory factor X3)

Organism: Homo sapiens
Source: ChEA3 tissue library, adipose
Content: genes co-expressed with the factor in samples of this tissue

Co-expressed genes (300):
KDM7A, MYSM1, CARF, CPSF6, WDR26, ITSN2, AGO4, U2SURP, ABCA5, RGPD6, TRIM33, HECA, MAP3K2, PTBP2, ZDHHC17, KDM3A, ARID4A, FNBP4, ALG13, GSAP, CCDC66, ZBTB10, PPM1A, BBIP1, SLF2,
CNOT6L, ZNF326, XRN1, RUFY2, PDS5B, TASOR, CRYZL1, CWC22, DYRK1A, ANGEL2, AC024560.3, CEP95, TMEM168, ZNF736, MBNL1, ATP8A1, BMPR2, CCDC186, DNM3, ZDHHC21, MKLN1, TACC1, DSC2, RABGAP1L, DOCK4,
SPAG9, RELCH, MBTD1, N4BP2L2, MED28, CCNT2, ZNF721, ELK4, TCF4, RBM26, RP11-568K15.1, IRAK4, RSBN1, KIAA1143, HIPK3, MTF2, OGT, ARHGAP29, SENP6, SENP7, RNF180, PELI2, DLG1, PTGR3, LRCH1,
LRRK2, TENM1, ZNF704, YTHDC2, DMTF1, ZNF441, RAB11FIP1P1, PREX2, SFPQ, SF3B1, REV1, LINS1, ZBTB44, ZNF224, WWP1, HYCC2, MCTP1, ZNF33A, HNRNPH1, LUC7L2, ALG10B, LYST, WDR37, VCPIP1, MAP4K3,
AGTPBP1, TENT2, FSD1L, CREBRF, SRSF11, DENND11, FCHO2, PNISR, ZMAT1, MGAT4A, RASA2, CCDC39, PAXBP1, ITGA1, DPP8, SCAF11, CD2AP, ZNF767P, PCMTD1, SREK1, OGA, BRWD3, RNF38, MON2, NAA16,
THOC1, ARHGEF12, DYNC2LI1, DDX17, ARHGAP15, SUZ12, NKTR, DMAC2L, NR2C2, PRP4K, LIFR, CADM2, PIKFYVE, PRKAR1A, PCF11, SYNJ1, FAR1, ELF2, MARCHF1, ZMYM6, EIF5, FCHSD2, INO80D, SGK3, ZNF207,
RP11-382A20.3, SPRY3, DACH1, ABCA10, RPS6KA3, CTDSPL2, ZNF107, MBNL2, COL25A1, SPTLC2, SESTD1, EPS15, MECOM, KLHDC1, CSDE1, ABLIM1, MFSD6, PAPOLA, CNTNAP3B, SMAD4, BCL2, ZNF655, CEP126, POLI, RCOR3,
SASH1, QKI, DCK, ZNF24, AFDN, CNTNAP3, BNIP2, RALGAPB, UACA, FBXO11, RNF19A, USP48, TAB2, SLAIN2, PJA2, LVRN, ANAPC4, KANSL1L, FRYL, SLC35A3, PTPRB, CCDC191, AGFG1, NAB1, BLTP1,
ZC3H11A, ST8SIA4, PYROXD1, BRAF, PAN3, ZFC3H1, LRRC8C, CEP57, GUCY1A1, MYO5C, LRATD2, BTAF1, ARPP19, ZC3H7A, ATOSA, LGI2, MARCHF6, STX17, CAST, CEP162, ETS1, DENND6A, MRTFB, DDX6, SMC5,
KMT5B, NR1D2, RBBP6, CLASP2, ZNF662, FRA10AC1, PTGER4, ZXDA, PPP4R1L, ZNF169, PKN2, TMTC1, PPM1L, PPP1R9A, FIGN, PDE6C, DGKE, CELF2, USP37, RAPGEF4, UBR5, PARP8, ANKRD12, USP12, CEP120,
DOCK2, PAFAH1B1, DOP1A, AFTPH, PRKCH, PHLDB2, CEP68, N4BP2L1, SP140L, RAPGEF5, HPS4, THUMPD1, NSD3, TBC1D15, CPNE8, PIK3CG, RNF20, ABCA9, RIMKLB, PPP4R3B, ZNF621, WSB1, MIER1, DOCK9, ZNF292,
LCP2, NPHP1, PUM2, SH3BGRL2, KTN1, ENPP4, LIMCH1, CNTRL, USP15, ZKSCAN8, ATG2B, KLF3, ZRANB2, DICER1, RNPC3, CTPS2, KLHL3, MYO6, DPY19L2P1, BCLAF1, TANC1, VAV1, CRLF3, ZNF700, FOXN2
